abnormal vertebrae development
Mus musculus, Mouse Genome Informatics, Mammalian Phenotype annotations of single-gene genotypes

anomalous formation of the vertebrae from the sclerotome

Identifier: MP:0005225
Parent terms: is a abnormal vertebrae morphology; is a abnormal skeleton development
Child terms with annotated genes: abnormal vertebral arch development (28); abnormal vertebral body development (10); abnormal intervertebral disk development (13); abnormal vertebral epiphyseal plate morphology (8)

Genes whose perturbation gives this phenotype (33):
- Bmper (BMP-binding endothelial regulator): Bmper<tm1Ysas>/Bmper<tm1Ysas> PMID:17035289; Bmper<tm2Ysas>/Bmper<tm2Ysas> PMID:17035289
- Cbfb (core binding factor beta): Cbfb<tm2.1Spe>/Cbfb<tm2.1Spe> PMID:16940420; Cbfb<tm1Spe>/Cbfb<tm2.1Spe> PMID:16940420
- Col2a1 (collagen, type II, alpha 1): Col2a1<tm1Dshh>/Col2a1<tm1Dshh> PMID:24475193
- Dchs1 (dachsous cadherin related 1): Dchs1<tm1.2Irv>/Dchs1<tm1.2Irv> PMID:21303848
- Dll3 (delta like canonical Notch ligand 3): Dll3<tm1Rbe>/Dll3<tm1Rbe> PMID:11923214
- Dsht: Dsht/Dsht<+>
- Eif2ak3 (eukaryotic translation initiation factor 2 alpha kinase 3): Eif2ak3<tm1Drc>/Eif2ak3<tm1Drc> PMID:11997520
- Fat4 (FAT atypical cadherin 4): Fat4<tm1.1Hmc>/Fat4<tm1.1Hmc> PMID:21303848
- Fosl2 (fos-like antigen 2): Fosl2<tm1Wag>/Fosl2<tm1Wag> PMID:15509771
- Foxc1 (forkhead box C1): Foxc1<ch>/Foxc1<ch>; Foxc1<ch>/Foxc1<ch> PMID:25808752
- Hes7 (hes family bHLH transcription factor 7): Hes7<tm1.1Ybes>/Hes7<tm1.1Ybes> PMID:25248974; Hes7<tm2.1Ybes>/Hes7<tm2.1Ybes> PMID:25248974; Hes7<tm3.1Ybes>/Hes7<tm3.1Ybes> PMID:25248974
- jg (jagged tail): jg/jg
- Jsr (jumbled spine and ribs): Jsr/Jsr<+> PMID:10051313; Jsr/Jsr PMID:10051313
- Lfng (LFNG O-fucosylpeptide 3-beta-N-acetylglucosaminyltransferase): Lfng<tm1Rjo>/Lfng<tm1Rjo> PMID:9690473
- Lrp6 (low density lipoprotein receptor-related protein 6): Lrp6<Cd>/Lrp6<Gt(Ex187)Byg> PMID:16126904
- Meox1 (mesenchyme homeobox 1): Meox1<tm1Bmk>/Meox1<tm1Bmk> PMID:12925591; Meox1<Tg(Mx1-TAX)2627Arnh>/Meox1<Tg(Mx1-TAX)2627Arnh> PMID:12925591
- Mesp2 (mesoderm posterior 2): Mesp2<tm10Ysa>/Mesp2<tm10Ysa> PMID:16996494
- Nell1 (NEL-like 1): Nell1<l7R6-6R>/Nell1<l7R6-6R> PMID:16537572
- Nkx3-2 (NK3 homeobox 2): Nkx3-2<tm1Tno>/Nkx3-2<tm1Tno> PMID:10886375
- Npr3 (natriuretic peptide receptor 3): Npr3<stri>/Npr3<stri> PMID:10468599
- Pax1 (paired box 1): Pax1<un-i>/Pax1<un-i> PMID:16093716; Pax1<un>/Pax1<un>
- Pds5b (PDS5 cohesin associated factor B): Pds5b<tm1Jmi>/Pds5b<tm1Jmi> PMID:17652350
- Prickle1 (prickle planar cell polarity protein 1): Prickle1<tm1Asw>/Prickle1<tm1Asw> PMID:25190059; Prickle1<tm1Asw>/Prickle1<tm1.2Asw> PMID:25190059
- Psen1 (presenilin 1): Psen1<tm1Pcw>/Psen1<tm1Pcw> PMID:9153393
- Qrfpr (pyroglutamylated RFamide peptide receptor): Qrfpr<tm1Lex>/Qrfpr<tm1Lex> PMID:16382160
- Ror2 (receptor tyrosine kinase-like orphan receptor 2): Ror2<tm1Ymi>/Ror2<tm1Ymi> PMID:10651906
- Rpl38 (ribosomal protein L38): Rpl38<Ts>/Rpl38<+>
- sc (screwtail): sc/sc
- srt: srt/srt PMID:11818962
- Tbx18 (T-box18): Tbx18<tm1Akis>/Tbx18<tm1Akis> PMID:15155583; Tbx18<tm1.1Akis>/Tbx18<tm1.1Akis> PMID:15155583
- Tbx6 (T-box 6): Tbx6<em1Fzh>/Tbx6<em2Fzh> PMID:30307510
- tk (tail-kinks): tk/tk
- Tulp3 (TUB like protein 3): Tulp3<hhkr>/Tulp3<hhkr> PMID:19223390

Further genes annotated to more specific terms (36):
Acp5, Aktip, am, Apaf1, Cep57, Chrd, Cilk1, Clec3b, Etl4, f, Fgfr3, Fkbp8, Foxc2, Gt(ROSA)26Sor, Hspg2, Lasp1, Lmx1a, Loxl3, mea, Mycn, Nog, Nppc, Pdgfc, Pkd1, Rab23,
Rai1, Rpl10a, Sfrp2, sno, Suz12, T, Tgfb2, Traf4, Trpm6, Twsg1, Vangl2
